Set: Bupivacaine
Species: Homo sapiens
Database: Harmonizome dataset CTD Gene-Chemical Interactions
Description: A racemate composed of equimolar amounts of dextrobupivacaine and levobupivacaine. Used (in the form of its hydrochloride hydrate) as a local anaesthetic. (Chemical Entities of Biological Interest Ontology, CHEBI_3215)
Link: http://ctdbase.org/detail.go?type=chem&acc=D002045
Set type: chemical
Association: gene-chemical associations by manual literature curation
Measurement: association by literature curation

Genes (11):
- MYF5 (myogenic factor 5)
- MYOD1 (myogenic differentiation 1)
- SLC6A2 (solute carrier family 6 member 2)
- TRPV1 (transient receptor potential cation channel subfamily V member 1)
- CASP3 (caspase 3)
- KCNQ1 (potassium voltage-gated channel subfamily Q member 1)
- KCNK9 (potassium two pore domain channel subfamily K member 9)
- CASP9 (caspase 9)
- KCNE1 (potassium voltage-gated channel subfamily E regulatory subunit 1)
- HPGDS (hematopoietic prostaglandin D synthase)
- MYOG (myogenin)
